Organism: Caenorhabditis elegans
Source: Alliance of Genome Resources curated wild-type expression

Genes expressed here (3):
- pes-1 (Forkhead box protein pes-1): (Nematoda Life Stage, in situ reporter) PMID:8162851
- pal-1 (Homeobox protein pal-1): (Nematoda Life Stage, immunohistochemistry) PMID:11133155
- fkh-2 (Forkhead box protein fkh-2): (Nematoda Life Stage, in situ reporter) PMID:11044397

Structure: Daaa
embryonic cell
Identifier: WBbt:0006066
Parent terms: is a embryonic cell
